Organism: Rattus norvegicus
Source: Gene Ontology annotations
Aspect: biological process
Evidence codes: IDA direct assay; IEA electronic annotation; IMP mutant phenotype; ISO sequence orthology

Genes annotated directly (8):
- Akt2 (AKT serine/threonine kinase 2): involved in, IDA PMID:19330838
- Casr (calcium-sensing receptor): involved in, IMP PMID:20117086
- Ccr4 (C-C motif chemokine receptor 4): involved in, IDA PMID:12651599
- F2rl1 (F2R like trypsin receptor 1): involved in, IEA; ISO
- F7 (coagulation factor VII): involved in, IEA; ISO
- Itga2 (integrin subunit alpha 2): involved in, IMP PMID:9529384
- S1pr1 (sphingosine-1-phosphate receptor 1): involved in, IDA PMID:11094076
- Smad3 (SMAD family member 3): involved in, IDA PMID:15987742

Genes annotated directly: involved in, ISO (5):
- Ntrk3 (neurotrophic receptor tyrosine kinase 3)
- Cdh13 (cadherin 13)
- Kdr (kinase insert domain receptor)
- Vegfa (vascular endothelial growth factor A)
- F3 (coagulation factor III, tissue factor)

Further genes annotated to more specific terms (16):
Il16 Ager Cxcl9 Artn Ccl21 Vegfb Vegfd Pgf Cxcl12 Creb3 Prkca Hmgb1 Ntf3 Vegfc Scg2 Fgf10

GO term: positive regulation of positive chemotaxis
Any process that activates or increases the frequency, rate or extent of the directed movement of a motile cell or organism towards a higher concentration in a concentration gradient of a specific chemical.
Identifier: GO:0050927
Synonyms: up regulation of positive chemotaxis; up-regulation of positive chemotaxis; upregulation of positive chemotaxis
Parent terms: is a positive regulation of chemotaxis; is a regulation of positive chemotaxis
Regulates: positively regulates positive chemotaxis
Child terms with annotated genes: induction of positive chemotaxis (17)
